MRPL45
Homo sapiens, miEAA, miRTarBase mature

microRNAs (10):
- hsa-miR-186-5p
- hsa-miR-4530
- hsa-miR-338-3p
- hsa-miR-6891-3p
- hsa-miR-500b-3p
- hsa-miR-6720-5p
- hsa-miR-2115-5p
- hsa-miR-6072
- hsa-miR-148a-3p
- hsa-miR-6512-3p
